Acinetobacter radioresistens: curated Gene Ontology annotations
Source: UniProt-GOA
Evidence codes: ISS sequence or structural similarity

beta-lactamase activity (molecular function, GO:0008800)
- blaOXA-133 (Beta-lactamase OXA-133): enables, ISS
